# RAB9B

Organism: Homo sapiens
Source: miEAA, NPInter mature

microRNAs (8):
- hsa-miR-497-3p
- hsa-miR-15b-3p
- hsa-miR-195-3p
- hsa-miR-16-1-3p
- hsa-miR-15a-3p
- hsa-miR-503-5p
- hsa-miR-424-3p
- hsa-miR-6838-5p
